# hsa-miR-1203

Organism: Homo sapiens
Source: Harmonizome dataset TargetScan Predicted Conserved microRNA Targets
Set type: microRNA
Association: target gene-microRNA associations predicted using conserved miRNA seed sequences
Measurement: association by computational motif search

microRNA 1203. microRNAs (miRNAs) are short (20-24 nt) non-coding RNAs that are involved in post-transcriptional regulation of gene expression in multicellular organisms by affecting both the stability and translation of mRNAs. miRNAs are transcribed by RNA polymerase II as part of capped and polyadenylated primary transcripts (pri-miRNAs) that can be either protein-coding or non-coding. The primary transcript is cleaved by the Drosha ribonuclease III enzyme to produce an approximately 70-nt stem-loop precursor miRNA (pre-miRNA), which is further cleaved by the cytoplasmic Dicer ribonuclease to generate the mature miRNA and antisense miRNA star (miRNA*) products. The mature miRNA is incorporated into a RNA-induced silencing complex (RISC), which recognizes target mRNAs through imperfect base pairing with the miRNA and most commonly results in translational inhibition or destabilization of the target mRNA. The RefSeq represents the predicted microRNA stem-loop. [provided by RefSeq, Sep 2009] (NCBI Entrez Gene Database, 100302211)

Genes (13):
HMX2, KCNAB3, AGAP3, PTPRF, PPFIA3, MPZ, TESK1, RAPGEF2, PRSS8, SHF, CAMK2N2, MED29, SOX12

Link: http://www.targetscan.org/cgi-bin/targetscan/vert_70/targetscan.cgi?mirg=hsa-miR-1203
